Organism: Arabidopsis thaliana
Source: AGRIS AtRegNet (part 2 of 2)

DAP-seq targets, PMID 27203113, continued:
AT4G17940, AT4G17975, AT4G18000, AT4G18280, AT4G18450, AT4G18490, AT4G18500, AT4G18530, AT4G18590, AT4G18670, AT4G19070, AT4G19150, AT4G19460, AT4G19730, AT4G19890, AT4G20080, AT4G20320, AT4G20840, AT4G21020, AT4G21065, AT4G21140, AT4G21213, AT4G21363, AT4G21437, AT4G21570,
AT4G21745, AT4G21902, AT4G22020, AT4G22290, AT4G22360, AT4G22380, AT4G22490, AT4G22545, AT4G22580, AT4G22620, AT4G22785, AT4G22790, AT4G23330, AT4G23520, AT4G23530, AT4G23540, AT4G23740, AT4G23760, AT4G23820, AT4G24060, AT4G24760, AT4G24790, AT4G24820, AT4G24830, AT4G24910,
AT4G24970, AT4G25030, AT4G25370, AT4G25390, AT4G25585, AT4G25620, AT4G25690, AT4G25845, AT4G25885, AT4G25930, AT4G26365, AT4G26375, AT4G26480, AT4G26540, AT4G26542, AT4G26550, AT4G26880, AT4G26950, AT4G26980, AT4G27020, AT4G27435, AT4G27720, AT4G27790, AT4G27840, AT4G27852,
AT4G28080, AT4G28330, AT4G28410, AT4G28440, AT4G28790, AT4G28800, AT4G29000, AT4G29020, AT4G29030, AT4G29070, AT4G29120, AT4G29240, AT4G29360, AT4G29780, AT4G29850, AT4G30150, AT4G30240, AT4G30250, AT4G30370, AT4G30490, AT4G30780, AT4G30825, AT4G30910, AT4G31010, AT4G31030,
AT4G31130, AT4G31430, AT4G31460, AT4G31620, AT4G31640, AT4G31680, AT4G31880, AT4G32020, AT4G32220, AT4G32250, AT4G32390, AT4G33040, AT4G33070, AT4G33640, AT4G33890, AT4G33920, AT4G33970, AT4G34090, AT4G34215, AT4G34300, AT4G34310, AT4G34415, AT4G34480, AT4G34500, AT4G34588,
AT4G34910, AT4G34960, AT4G34975, AT4G35080, AT4G35110, AT4G35240, AT4G35295, AT4G35320, AT4G35380, AT4G35510, AT4G35730, AT4G35985, AT4G36010, AT4G36080, AT4G36510, AT4G36600, AT4G36610, AT4G36648, AT4G37250, AT4G37420, AT4G37483, AT4G37530, AT4G37690, AT4G37895, AT4G38030,
AT4G38260, AT4G38401, AT4G38552, AT4G38710, AT4G38810, AT4G38940, AT4G39360, AT4G39675, AT4G39690, AT4G39753, AT4G39760, AT4G39780, AT4G39790, AT4G39838, AT4G40045, AT4G40070, AT5G01170, AT5G01215, AT5G01250, AT5G01595, AT5G01670, AT5G01740, AT5G01980, AT5G02160, AT5G02330,
AT5G02340, AT5G02430, AT5G02450, AT5G02460, AT5G02530, AT5G02860, AT5G02950, AT5G02970, AT5G03030, AT5G03100, AT5G03110, AT5G03250, AT5G03360, AT5G03430, AT5G03990, AT5G04120, AT5G04170, AT5G04310, AT5G04420, AT5G04460, AT5G04480, AT5G04680, AT5G04840, AT5G05050, AT5G05090,
AT5G05190, AT5G05220, AT5G05550, AT5G05570, AT5G06050, AT5G06210, AT5G06220, AT5G06570, AT5G06660, AT5G06670, AT5G06700, AT5G06990, AT5G07310, AT5G07315, AT5G07570, AT5G07980, AT5G08510, AT5G08580, AT5G08780, AT5G09620, AT5G09820, AT5G09850, AT5G10120, AT5G10130, AT5G10200,
AT5G10410, AT5G10630, AT5G10650, AT5G10980, AT5G10990, AT5G11090, AT5G11425, AT5G11550, AT5G11570, AT5G11650, AT5G11680, AT5G11770, AT5G11840, AT5G11900, AT5G11940, AT5G11990, AT5G12000, AT5G12050, AT5G12070, AT5G12110, AT5G12850, AT5G12940, AT5G13030, AT5G13200, AT5G13260,
AT5G13350, AT5G13760, AT5G13780, AT5G13970, AT5G14110, AT5G14130, AT5G14230, AT5G14240, AT5G14370, AT5G14440, AT5G14690, AT5G14860, AT5G14890, AT5G15010, AT5G15120, AT5G15140, AT5G15400, AT5G15581, AT5G15640, AT5G15750, AT5G15870, AT5G15940, AT5G16100, AT5G16210, AT5G16380,
AT5G16550, AT5G16740, AT5G16860, AT5G16890, AT5G17070, AT5G17250, AT5G17460, AT5G17560, AT5G17760, AT5G17830, AT5G17980, AT5G18180, AT5G18370, AT5G18450, AT5G18475, AT5G18550, AT5G19025, AT5G19090, AT5G19120, AT5G19570, AT5G19640, AT5G19750, AT5G19760, AT5G19900, AT5G20110,
AT5G20160, AT5G20260, AT5G20560, AT5G20740, AT5G20820, AT5G20870, AT5G20940, AT5G21020, AT5G21280, AT5G21970, AT5G22090, AT5G22190, AT5G22340, AT5G22390, AT5G22690, AT5G22730, AT5G23340, AT5G23590, AT5G23840, AT5G23920, AT5G23950, AT5G24316, AT5G24318, AT5G24320, AT5G24340,
AT5G24500, AT5G24580, AT5G24600, AT5G24640, AT5G24650, AT5G24760, AT5G24820, AT5G24830, AT5G24940, AT5G25070, AT5G25100, AT5G25170, AT5G25280, AT5G25340, AT5G25360, AT5G25470, AT5G25585, AT5G25590, AT5G25820, AT5G25960, AT5G26330, AT5G26622, AT5G26630, AT5G26730, AT5G26749,
AT5G26790, AT5G26960, AT5G27095, AT5G27240, AT5G27370, AT5G27470, AT5G27510, AT5G27690, AT5G27715, AT5G27810, AT5G27990, AT5G28170, AT5G28295, AT5G28300, AT5G28570, AT5G28642, AT5G29613, AT5G30584, AT5G31804, AT5G31821, AT5G32875, AT5G33260, AT5G33533, AT5G34790, AT5G34834,
AT5G34930, AT5G35090, AT5G35100, AT5G35570, AT5G35660, AT5G35680, AT5G35760, AT5G35926, AT5G35965, AT5G36210, AT5G36260, AT5G36296, AT5G37145, AT5G37310, AT5G37440, AT5G37445, AT5G37470, AT5G37478, AT5G37480, AT5G37560, AT5G37750, AT5G38300, AT5G38393, AT5G39390, AT5G39581,
AT5G39785, AT5G39850, AT5G39970, AT5G40310, AT5G40316, AT5G40540, AT5G40800, AT5G41109, AT5G41140, AT5G41190, AT5G41450, AT5G41460, AT5G41500, AT5G41580, AT5G41590, AT5G41760, AT5G41810, AT5G41850, AT5G42210, AT5G42570, AT5G42640, AT5G42720, AT5G42860, AT5G42910, AT5G42955,
AT5G43240, AT5G43690, AT5G43745, AT5G43870, AT5G43950, AT5G44060, AT5G44080, AT5G44220, AT5G44255, AT5G44260, AT5G44286, AT5G44350, AT5G44417, AT5G44500, AT5G44565, AT5G44570, AT5G44630, AT5G44860, AT5G44980, AT5G45095, AT5G45120, AT5G45275, AT5G45640, AT5G46040, AT5G46120,
AT5G46195, AT5G46200, AT5G46260, AT5G46430, AT5G46530, AT5G46600, AT5G46650, AT5G46730, AT5G46870, AT5G46874, AT5G46890, AT5G47420, AT5G47530, AT5G48480, AT5G48860, AT5G49110, AT5G49120, AT5G49138, AT5G49280, AT5G49440, AT5G49600, AT5G49700, AT5G49790, AT5G49800, AT5G49870,
AT5G49920, AT5G50010, AT5G50011, AT5G50012, AT5G50150, AT5G50360, AT5G50860, AT5G50930, AT5G51030, AT5G51105, AT5G51440, AT5G51590, AT5G51800, AT5G51900, AT5G51910, AT5G51920, AT5G52050, AT5G52130, AT5G52430, AT5G52480, AT5G52490, AT5G52530, AT5G52880, AT5G53070, AT5G53080,
AT5G53260, AT5G53270, AT5G53500, AT5G53710, AT5G53750, AT5G53800, AT5G53850, AT5G53910, AT5G54520, AT5G54540, AT5G54630, AT5G55100, AT5G55180, AT5G55430, AT5G55720, AT5G55780, AT5G55893, AT5G56040, AT5G56050, AT5G56100, AT5G56560, AT5G56730, AT5G56880, AT5G56980, AT5G57120,
AT5G57123, AT5G57250, AT5G57340, AT5G57370, AT5G57570, AT5G57710, AT5G57790, AT5G57890, AT5G57960, AT5G58150, AT5G58400, AT5G58530, AT5G58540, AT5G58570, AT5G58680, AT5G58900, AT5G59070, AT5G59100, AT5G59130, AT5G59170, AT5G59613, AT5G59690, AT5G59840, AT5G60060, AT5G60070,
AT5G60190, AT5G60460, AT5G60700, AT5G60760, AT5G60800, AT5G60966, AT5G60990, AT5G61290, AT5G61350, AT5G61412, AT5G61560, AT5G61610, AT5G61710, AT5G61880, AT5G61890, AT5G62065, AT5G62130, AT5G62210, AT5G62280, AT5G62560, AT5G62580, AT5G62620, AT5G62660, AT5G62730, AT5G62910,
AT5G63350, AT5G63380, AT5G63520, AT5G63690, AT5G63930, AT5G64230, AT5G64430, AT5G64910, AT5G65100, AT5G65130, AT5G65170, AT5G65300, AT5G65320, AT5G65340, AT5G65590, AT5G65660, AT5G65880, AT5G66240, AT5G66330, AT5G66420, AT5G66470, AT5G66540, AT5G66770, AT5G66790, AT5G66840,
AT5G66910, AT5G66940, AT5G67000, AT5G67010, AT5G67290, AT5G67350, AT5G67385, AT5MAT, ATA1, ATB' ALPHA, ATBET12, ATBETAFRUCT4, ATCHR12, ATCHX5, ATCRT1, ATCSLA09, ATCSLC08, ATCTH, ATDUF1, ATG12A, ATG8H, ATGA2OX3, ATGP4, ATH9, ATHB13,
AtkdsA1, ATL43, ATL9, ATPD, ATPMEPCRC, AtPOT1b, ATR2, ATRER1C1, ATU2AF65A, ATZW10, AUF2, AUR2, AUX1, AVP1, AXS2, AZG1, AZI1, B160, BAG1, BAG5, BAM2, BAM5, BBX12, BBX14, BBX15,
BCA5, BCAT3, BCB, BCS1, BEE1, BEH1, BEL10, BEN1, BET9, BETA-TIP, BGAL10, BGAL16, BGAL5, BGAL8, BGAL9, BGLU10, BGLU33, BGLU6, BGLU7, BGLU9, BHLH32, BIG, BIM1, BIO1, BIP1,
BIP2, BKI1, BLH2, BLH8, BNQ2, BPEp, BPM1, BRI1, BRIZ1, BSK6, BSK7, BT2, BUB3.1, BUBR1, BXL1, BXL3, bZIP23, bZIP7, bZIP70, C/VIF2, CAD5, CAK1AT, CAK4, CAM4, CAND1,
Cand6, Cand7, CAT2, CB5-E, CBF2, CBL9, CCP2, CCR1, CCR4, CDC48C, CDEF1, CDKB1;2, CDKD1;3, CEJ1, CEL3, CEP3, CER3, CESA1, CESA2, ChiC, CHLM, CHR1, CHX21, CHX24, chx28,
CIA2, CIB5, CID12, CIPK22, CIPK25, CIPK3, CIPK4, CIPK9, ckl12, ckl8, CKS, CKX4, CLA1, CLC-E, CLE12, CLE5, CLPC1, CLPS5, CLT3, CLV3, CM3, CML30, CMPG2, CNGC10, CNGC18,
CNX2, COB, COG0212, COR15A, COR413-PM2, COR47, CP1, cpHsc70-1, CPK15, CPK16, CPNIFS, CPSF30, CPSF73-II, CRCK1, CRCK2, CRF1, CRF10, CRF3, CRF6, CRF7, CRK10, CRK20, CRK26, CRK3, CRK31,
CRK32, CRK41, CRK7, CRR21, CRR3, CRT1b, CRY3, CSI1, CSLA02, CSLB04, CSLC04, CSLD6, CSLG3, CSN6A, CUC2, CWINV2, CXE12, CXE13, CYCA1;2, CYCD2;1, CYCD3;3, CYCD7;1, CYCJ18, CYCP1;1, CYL1,
CYP38, CYP705A8, CYP706A4, CYP707A3, CYP707A4, CYP708A3, CYP710A3, CYP714A2, CYP71A19, CYP71B21, CYP71B22, CYP71B30P, CYP71B31, CYP71B5, CYP72A7, CYP77A4, CYP77A6, CYP81D1, CYP81D5, CYP81F3, CYP81F4, CYP82G1, CYP83A1, CYP86A1, CYP94B1,
CYP94D2, CYP96A4, CYP96A5, CYP98A3, CYP98A9, CYTC-2, DABB1, DAD1, DCL1, DCL4, DD18, DDF1, DEAR2, DEAR3, DEL3, DELTA-VPE, DES1, DFB, DGR2, DGS1, DHAR3, DHS1, DIC3, DIM1A, DiT2.2,
DL1D, DMR6, DOF1, DOF2, DOT1, DPA4, DREB2B, DRH1, DRNL, DRP5A, DRT102, DTX35, DUR3, E1 ALPHA, E2F3, EB1a, EB1B, ECP63, ECS1, ECT5, EDA18, EDA30, EDA6, EDL3, EDS5,
EHB1, EIF2, EIF2 ALPHA, EIF4A-III, eIFiso4G2, EIL2, ELC-Like, ELF7, ELF9, ELI3-2, EMB1789, EMB1865, EMB2271, EMB2730, emb2734, emb2742, EMB2753, EMB2765, EMB2768, EMB2769, EMB2770, EMB2795, EMB3003, EMB3114, EMB3123,
EMB3131, EMB3135, EMB976, EMP1, ENODL17, ENODL19, ENODL6, EOL1, ERD14, ERD15, ERD3, ERF104, ERF12, ERF38, ERF5, ERF53, ERF8, ERO1, ESC, ESE2, ESP1, ESP3, ETG1, ETP1, EULS3,
EXL4, EXLA1, EXO70H7, EXP3, EXPA10, EXPA19, EXPA9, EXPB1, EXPB3, EYE, FAC1, FAD2, FAD6, FAH1, FAP3, FAR5, FBA2, FBD1, FBH2, FBH4, FBP7, FBW2, FCLY, FD, FdC1,
FDH, FER, FEZ, FH19, FH3, FH4, FH6, FH8, FIP1, FKF1, FLA1, FLA13, FLA16, FLA17, FLA2, FLA7, FMA, FMO GS-OX4, FRA3, FRO1, FRS2, FTRA1, ftsh10, ftsh3, FTSZ1-1,
FUC95A, FVE, G6PD2, GA3, GAD3, GAE6, GAI, GALS2, GAMMA-TIP, GAMT2, GAPB, GASA2, GATA11, GATA19, GATA3, GATA4, GATA6, GATA7, GATL2, GATL3, GAUT1, GAUT11, GAUT9, GBF2, GBF6,
GC1, GCH, GCN2, GCR1, GDAP1, GDU2, GDU4, GDU6, GER2, GGH3, GGT2, GH3.1, GH9B1, GH9B13, GH9B17, GH9B7, GH9B8, GH9C1, GH9C2, GID1A, GIK, GIL1, GIP1, GIS2, GLC,
GLCAK, GlcNAc1pUT1, GLDH, GLR1.1, GLR2.9, GLR3.6, GLTP2, GLUR2, GLY2, GLYI7, GolS1, GolS2, GolS3, GolS4, GORK, GOS12, GPAT6, GPAT7, GPDHC1, GR, GRF13, GRF2, GRF4, GRF7, GRP2,
GRP23, GRP4, GRP5, GRP7, GRP9, GRV2, GRX480, GSTL3, GSTT2, GSTU13, GSTU6, GSTU9, GT18, GTE7, GTL1, GTR1, GYRA, HA3, HAC5, HAI2, HAM1, HAM2, HAT3, HB-3, HB16,
HB23, HB25, HB27, HB30, HB33, HB34, HB52, HB6, HBP5, HCA2, HCF243, HDA6, HEC1, HEC3, HEMA1, HEMG2, HIPP27, HIR1, HIR2, HK5, HKL3, HKT1, HLS1, HMG1, HMT-1,
HMT3, HON4, Hop1, HOS3-1, HSFA3, HSFB2A, HSK, HSL1, HSP81-2, HSP90.1, HSPRO2, HTA7, HTB1, HTB2, HVA22C, HVA22D, HVA22E, HVA22K, HXK1, IAA9, IAGLU, IAR4, ICL, IDD12, IDD4,
IDL1, IDL2, IDL5, IGMT1, IGPD, IKU2, ILA, ILL6, ILP1, ILR2, IMK2, IMPA-1, IMPA-2, INP1, INVH, IPT1, IPT6, IQD19, iqd21, IQD22, IQD23, IQD25, IQD31, Iqd4, IRT2,
IRX12, IRX14, IRX15-L, ISA3, J11, JAZ3, JAZ4, JMJD5, JP630, JRG21, KAK, KAN, KCO2, KCO5, KCO6, KCS8, KCS9, KEG, KIN11, KIN2, KLCR3, KMS1, KNAT3, KNAT6, KOB1,
KT1, LAC10, LACS1, LACS3, LACS7, LARP1a, LARP6a, LAS, LBD11, LBD13, LBD18, LBD29, LBD38, LCR37, LCR43, LCR66, LDL1, LEA, LEA7, LGT9, LHCB2.3, LHCB4.1, LHCB4.2, LHT1, LHT7,
LIG6, LIN2, LINC2, LIP1, LIS, LOG6, LON1, LOS4, LOX1, LOX4, LPA1, LPP3, LrgB, LRL1, LRP1, LRX1, LRX2, LRX3, LSH1, LSH4, LSH6, LSH8, LSU1, LSU3, LTA2,
LTI78, LTL1, LTP2, LTP5, LUL3, LUL4, LYK5, LZF1, MAF1, MAGO, MAKR1, MAKR2, MAMI, MAN5, MAP2B, MAP65-8, MAP65-9, MAP70-1, MAPKKK5, MAX2, MC3, MCM4, MCM6, MCM8, MCT2,
MDHAR, MED22B, MEE23, MEE25, MEE31, MEE34, MEE50, MEE51, MES1, MES10, MES3, MES5, MES6, MGL, MGP, MGT4, MGT5, MIF3, MIND, MIR166d, MIR169b, MIR169c, MIR169l, MIR390a, MIR408,
MIR825, MIR837, MIR848, MIS12, MKK6, ML1, ML5, MLO15, MLP34, MLS, MMZ3, MOD1, MOM, MP, MPK20, MPPalpha, MRH2, MRLK, MRPL11, MSBP1, mSFC1, MSL10, MSL4, MSRB7, MT2A,
MTA, MTHFR2, mtHsc70-1, mtLPD2, MTO1, MUB4, MUR3, MUR4, MURE, MUS81, MUTE, MYB0, MYB111, MYB112, MYB12, MYB121, MYB14, MYB20, MYB22, MYB24, MYB29, MYB32, MYB3R-3, MYB3R-5, MYB59,
MYB67, MYB73, MYB77, MYB81, MYB87, MYB98, MYBR1, NAC042, NAC045, NAC046, NAC047, NAC049, NAC060, NAC062, NAC073, NAC089, NAC100, NAC2, NAC3, NADP-ME4, NANA, NAP57, NAT8, NATA1, NCED2,
NCED3, NCED5, NCED9, NCRK, NDA1, NDL2, NEF1, NET2D, NF-YB3, NF-YC5, NF-YC6, NF-YC7, NFS1, NFU4, NHD1, NHL12, NHL3, NIA1, NIP6;1, NIR1, NIT2, NIT3, NKS1, NLP7, NOI,
NP3, NPL41, NPR1, NPX1, NRAMP2, NRAMP5, NRP1, NRPB7, NRPC2, NRPD1B, NRT1.1, NRT1.6, NRT1.7, NRT1.8, NRT2.3, NRT2.5, NRT2.6, NSH3, NSP1, NTMC2T5.2, NTRC, NUC, NUDT11, NUDT12, NUDX25,
OBP2, OCT1, OCT2, OCT3, OFP1, OFP12, OFP16, OFP7, OLEO2, OLEO4, OMR1, OPS, OPT1, ORP1C, ORP4B, OTP43, OTP85, OVA5, OXA1, OXS2, P1R3, PAA1, PAA2, PAB8, PAC,
PAE2, PAKRP1, PAO1, PAO5, PAP21, PAP22, PAP3, PAP8, PAPS3, PARC6, PAT1, PATL2, PBC2, PCFS4, PCL1, PCS1, PDC3, pde191, PDE331, PDE338, PDF1.2c, PDF2, PDIL5-3, PDLP1, pEARLI4,
PER64, PERK13, PERK14, PERK2, PERK4, PERK5, PERK6, PERK8, PFA-DSP1, PFA-DSP3, PFI, PFK2, PFK5, PGA4, PGDH, PGGT-I, PGIP1, PGIP2, PGL1, PGL34, PGM, PGP10, PGPS2, PGR5, PGSIP4,
PHIP1, PHO1, Phox2, PHR1, PHR2, PHS1, PHYA, PHYB, PHYC, PI4K GAMMA 1, PIF4, PIL1, PIL5, PIN3, PIN4, PIP1;5, PIP2;4, PIP2;8, PIP2A, PIP5K2, PIR121, PIRL8, PKP-BETA1, PKp3, PKS1,
PLA-I{beta]2, PLA2-ALPHA, PLC1, PLC5, PLDBETA1, PLDBETA2, PLP3a, PLP8, PLP9, PLSP1, PMAT2, PME2, PME3, PME38, PME61, PMEPCRF, PMH2, PMI1, PMI15, PMM, PMR6, PNG1, PnsB3, PnsL3, POLGAMMA2,
POM1, PP2-A11, PP2-B6, PP2AA3, PP2C5, PPCK2, pPLAIIIbeta, PPT2, PPX1, PR5, PRA1.E, PRA1.G1, PRF3, PRF5, PrfB3, PRHA, PRK6, PRL1, PRP4, PRX52, PS1, PSAE-2, PSAH-1, PSB27, PSBO1,
PSD3, PTAC12, PTAC13, PTAC2, PTAC5, PTB1, PTL, PTP1, PTR3, PUB12, PUB23, PUB38, PUM10, PUM16, PUM4, PUP14, PUP15, PUP4, PUT2, PUT5, PWD, PWP2, PXY, PYD4, PYL11,
PYL2, PYL6, PYL7, PyrD, QPT, QUA1, QWRF2, QWRF4, RAB18, RAB8C, RABA1e, RABA6b, RABG3c, RABH1d, RACK1C_AT, RAD23A, RAD52-2, RALF23, RALFL24, RALFL25, RALFL34, RAP2.1, RAP2.10, RAP2.9, RAS1,
RBE, RBK1, RBL, RBL3, RBOH F, RBOHA, RBP47C, RBP47C', RBR1, RCAR1, RCD1, RCF3, RCI2B, RD22, RDR1, REN1, RFC2, RGF6, RGL3, RGLG3, RHA3B, RHL1, RHL2, RIBA2, RIC2,
RID3, RKF3, RKL1, RLK, RLM1, RLP15, RLP23, RLP32, RLP5, RLT2, RMA3, RMF, ROC3, ROF1, ROH1, ROP1, ROPGEF1, ROPGEF11, ROXY1, RPL, RPL3B, RPL9, RPS17, RPS6, RRP4,
RSR4, RSZ22, RTE1, RTFL10, RTL2, RTNLB13, RTV1, RUS1, RWA1, RWA2, SAG21, SAM-2, SAP7, SAUR21, SAUR26, SBT1.3, SBT3.3, SBT4.12, SBT4.13, SBTI1.1, SCAMP4, SCL1, SCL3, SCL5, SCO2,
SCO3, scpl18, scpl26, scpl39, scpl40, scpl44, SCPL49, SCPL7, SCRL13, SCRL21, SD2-5, SDP1-LIKE, SDR1, SE, SEC14, SEC15A, SEH, SEN1, SEP2, SFC, SFR2, SGR5, SGT, SHA, SHH2,
SHM1, SIP1, SIP2, SIR, SK3, SK32, SK4, SK5, SKIP, SKIP6, SKOR, sks11, sks15, sks3, sks5, SKS6, sks9, SLK1, SLP1, SLP2, smB, SMT2, SNRK2.3, SNRK2.5, SOL1,
SOS2, SOS3, SOS5, SOT12, SPA2, SQE3, SQS2, SR1, SRC2, SRF5, SRG3, SRO3, SRO5, SSP4b, STN8, STP1, STP12, STY2, SUC1, SULTR2;1, SULTR3;2, SULTR3;4, SUN2, SUS1, SUT4,
SUVR2, SUVR4, SVR1, SVR7, SWEET13, SWEET7, SWEET9, SWEETIE, SWI3B, SYP123, SYP23, SYTD, TAF11, TAF11b, TAF13, TAF15b, TAFII15, TAG1, TBL2, TBL25, TBL27, TBL41, TBL5, TBL7, TBL8,
TBL9, TCP1, TCP14, TCP15, TCP3, TCP4, TCP8, TCP9, TCX2, TDF1, TED7, TEL2, TET3, TET5, TH8, THAS1, Tic20-II, Tic20-IV, Tic22-IV, TIFY8, TIM44-2, TIP, TIP3;1, TLP5, TLP8,
TLP9, TMT2, TOC159, TOC33, TOC64-V, Toc90, TOM20-4, TOP1ALPHA, TOR, TPK4, TPPF, TPR1, TPR12, TPR2, TPR3, TPS04, TPS10, TPS8, TPX2, TRM10, TRM19, TRM22, TRM34, TROL, TRP1,
TRX z, TRX-M4, TRZ3, TSC10B, TSD2, TSK, TT5, TTA2, TTG1, TTL1, TUA3, TUB4, TUF, U2.7, U3B, U49.1, UBC13, UBL5, UBP12, UBP13, UBP14, UBP20, UBQ14, UCC3, UDG4,
UGP1, UGP3, UGT71C3, UGT72E2, UGT72E3, UGT74F1, UGT75B1, UGT80B1, UGT84A3, UGT85A3, UGT85A4, UGT85A5, UGT88A1, UGT89B1, UMAMIT12, UMAMIT16-psi, UMAMIT31, UMAMIT33, UMAMIT43-psi, UMAMIT7, UNE10, UNE12, UNE2, UNE7, UNG,
UPL2, UPL4, UPM1, VFB3, VGDH1, VGDH2, VHA-A, VHA-A1, VIP1, VIT1, VPS26A, VPS46.2, VSP1, VSR5, VTE5, WAKL1, WAKL2, WAKL3, WAVH1, WDR5a, WES1, WHY1, WIP3, WNK1, WNK7,
WOX1, WOX8, WPP1, WRKY11, WRKY15, WRKY18, WRKY24, WRKY26, WRKY28, WRKY3, WRKY38, WRKY42, WRKY46, WRKY48, WRKY57, WRKY58, WRKY8, XIB, XIF, XIP1, XRCC2, XTH28, XTH32, XTH4, XTH8,
XW6, XXT3, XYL4, XYLT, Y14, YAB3, YKT61, YUC2, YUC4, YUC6, Z-ISO, ZAT6, ZF14, ZF2, ZFP8, ZIFL1, ZIP3, ZIP5, ZIP6, ZW9

Transcription factor: DREB19 (AT2G38340)
